GO term: mesenchymal stem cell proliferation
Species: Bos taurus
Database: Gene Ontology annotations
Description: The multiplication or reproduction of mesenchymal stem cells, resulting in the expansion of a stem cell population. A mesenchymal stem cell, or MSC, is a cell that retains the ability to divide and proliferate throughout life to provide progenitor cells that can differentiate into specialized mesenchymal cells.
Identifier: GO:0097168
Synonyms: MSC proliferation
Parent terms: is a stem cell proliferation
Aspect: biological process
Evidence codes: IEA electronic annotation

Genes annotated directly (1):
- SIX2 (SIX homeobox 2): involved in, IEA
